Kinase: BRSK1 (BR serine/threonine kinase 1)
Species: Homo sapiens
Database: KEA3, GTEx.coexp library
Content: genes co-expressed with the kinase across GTEx samples

Co-expressed genes (300):
WSB2, NYAP1, UNC13A, ENTREP2, ZDHHC22, KIAA1549L, VAMP2, PHACTR3, SVOP, DNM1, KIF1A, CDK5R1, FRMPD4, MCF2L2, PRRT3, SYT11, RAB3A, ATP13A2, CDIP1, GRIN1, ASPHD1, MEGF8, SNAP91, GDAP1L1, JPH3,
CDK5R2, LMTK3, LRFN2, GPRIN1, ADCY1, GPM6A, ATCAY, ERC2, SEPTIN5, SNX32, DSCAM, CTNNA2, PNMA8B, ASTN1, GABBR2, DEAF1, STMN3, PIANP, MAP3K10, PPP1R3F, ASIC2, BEND6, MAPRE3, ABHD8, SHANK1,
RNFT2, MAP2, UNC5A, ANK2, LINGO1, ADGRB3, NCS1, RNF208, CEND1, TMEM59L, CALM1, ELFN2, NOS1AP, SYN1, RIMKLA, CPNE6, PRKAR1B, CEP15, RUNDC3A, PDZD4, FAM171A2, FRRS1L, KCNIP4, BEX1, PRR36,
GABRB3, FOXG1, RTN3, TAGLN3, ASPNAT, FSD1, AGAP3, GABRG2, GPR162, KCNN1, REEP2, KIF5A, CA11, NAT14, MAGEE1, MAP7D2, DLGAP3, CABP1, CLEC2L, CDK5, AP3B2, SMIM45, GNAO1, GLRB, CGREF1,
VSTM2B, SNCB, C2orf80, CELF4, APBA1, NOL4, PHYHIPL, TCEAL5, IDS, DLGAP1, CAMK2A, RIMS3, KRT222, SCG3, ACTL6B, CASKIN1, CCDC184, NAP1L2, ARF3, KCNA2, PPP1R9B, NALF1, STX1B, RPH3A, SYN2,
SNPH, HECW1, SEPTIN3, SEZ6L, JAKMIP2, BRD3OS, CLIP3, DLG4, NSF, AAK1, DPF1, PNMA8A, GRIA2, SCN2B, EIF4E1B, AJAP1, LIMK1, TTC9B, BEX5, KIF5C, B4GALNT4, RIMS4, PIN1, FBLL1, NAPB,
ACOT7, PALM, AGAP2, CELF5, CPT1C, PRRT1, MYT1L, SYT3, ARNT2, SLC4A10, KCNH3, LRRC4B, ADGRB2, KIF3C, SYT13, SLC17A7, CHRNB2, KIF3A, SHISA7, MYO5A, MORN4, ARHGDIG, C11orf87, NANOS3, TTBK1,
RAB6B, KCNK4, HSD11B1L, PNMA6A, PNMA3, DAGLA, GDAP1, PPFIA2, CSMD1, CHN1, BMERB1, FXYD7, SV2A, LINC01122, SEMA6B, SNTG1, C1orf216, KCNAB2, ASIC1, SNAP25-AS1, TCEAL2, JPH4, NRSN2, GAP43, PACSIN1,
BRINP1, MAPT, APC2, RAB39B, COL26A1, NRSN1, CTNND2, GRIA3, TSPOAP1, LSAMP, DCLK2, ADGRA1, INA, IQSEC3, GNB1, CRMP1, MAP1A, SERP2, CSRNP3, PPP2R2B, RALYL, MGAT5B, GPRASP3, GNG3, BEX2,
TMEM271, APBB1, BRINP2, STX1A, SULT4A1, NPM2, MAP6, PODXL2, KBTBD11, SLC6A17, CACNG7, TPPP, CALM3, NRG3, KIAA0319, KCNJ9, LRRTM2, MAPK10, ATP2B3, LANCL2, DLGAP2, SYP, SCAMP5, PPP2R2C, CIT,
IQSEC2, TSPAN7, FAM168A, ADD2, RGS7, PLPPR5, MAPK8IP2, ATP6V0E2, OLFM1, CHST10, EPB41L1, BSN, DGKZ, ATP6V0A1, PANX2, ACSL6, MIR124-2HG, B3GAT1, KNDC1, DLG2, RIPPLY2, GDI1, ADGRB1, CTXN2, CPLX1,
PGBD5, STK32C, BEX4, KCNQ2, CNTNAP2, FAM120A2P, FAIM2, CCDC106, LRRTM3, MLLT11, CAMK2N1, ZNF365, APBA2, HCN2, SYNGR3, TCEAL6, SMIM10L2B, PHF24, HPCAL4, CADM2, FBXO41, NOVA2, SLC6A1, CACNG3, BTBD2
